Organism: Canis lupus familiaris
Source: Gene Ontology annotations
Aspect: biological process
Evidence codes: IEA electronic annotation

Genes annotated directly (1):
- AJAP1 (adherens junctions associated protein 1): involved in, IEA

GO term: regulation of polarized epithelial cell differentiation
Any process that modulates the frequency, rate or extent of polarized epithelial cell differentiation.
Identifier: GO:0030860
Parent terms: is a regulation of epithelial cell differentiation; is a regulation of animal organ morphogenesis
Regulates: regulates polarized epithelial cell differentiation
